microRNA set: formation of plant organ boundary (GO:0090691)
Species: Arabidopsis thaliana
Database: miEAA, GO Annotations indirect mature

microRNAs (2):
ath-miR164a, ath-miR164b-5p
